ZHX1 human tf ARCHS4 coexpression
Homo sapiens, Enrichr library ARCHS4 TFs Coexp

Set type: genes whose expression correlates most with the named gene across public RNA-seq samples
Resource: http://amp.pharm.mssm.edu/archs4

Genes (299):
MOB1B, SBDS, SCG5, SYCP2L, NDFIP1, MFN1, AP1AR, CSRNP3, SASH1, IL6ST, CPQ, NGLY1, FNDC3A, ZMYND11, ARHGEF12, KIFAP3, LZTR1, DST, AP5S1, PCMTD1, CSDE1, ZBTB41, STXBP5, OPA1, ERO1B,
FNIP2, RB1CC1, CMPK1, CYP2U1, AC240274.1, LAMC3, DPP8, ASPH, ABCD3, TMED7, PRKAA1, SCGN, AKAP9, SLC25A46, BCAP29, SCG2, UBXN7, ARHGAP32, GLCE, EMC2, NDUFA9P1, LONP2, GLS, PIK3R3, ATL3,
SERINC1, CLCN3, RFK, SPIRE1, ARHGAP19-SLIT1, ZNF473, EPS15, FYTTD1, FIG4, ZNF37A, SSR1, USP32, CCDC47, ZNF91, THAP1, PTGR3, HMGA1P2, POGK, GCG, DNAJC27, PPFIA2, SLC35F5, GPD2, MIB1, KIDINS220,
GOLGA4, PHF3, STX12, TRIM44, SEC22B, APC, OCRL, ZFR, MIA2, ZHX3, RAB14, SMC6, REV3L, SETD7, BDP1, PCSK2, KIF21A, ARHGAP5, MIA3, RP3-405J10.2, TMED5, GSK3B, MBNL2, ASAP3, RALGAPA1,
FCHO2, ERBIN, XX-CR54.1, MMUT, NOL4, DUSP3, UHMK1, ARHGEF7, WASF1, ZKSCAN1, GPRASP1, DOP1A, ANKRD31, NKAPL, NADK2, RPL19P14, MYO1H, CPE, GSE1, CIBAR1, ST8SIA3, PDCD4, RADX, NUDT3, ZNF227,
SNX14, UBR3, HECTD1, NEK1, SLC30A8, UBE2Q2, ARFGEF2, HNRNPA3P11, CNTN1, SCG3, OR6M1, CANX, PIK3CA, WDFY3, BTBD1, ZNF160, MTND5P2, SCARB2, RP11-139K1.2, PSD3, SCAPER, DLG1, PPIAP3, MTDH, TRIP11,
CCSAP, TM4SF4, TPD52, MAN1A2, PJA2, ANKRD18EP, MON2, RAB22A, ASB1, HCFC2, FAM106A, WNT4, PURA, CNPY4, SLK, ZNF235, ATP6AP2, HMGCLL1, GAD2, ELAPOR1, KIF24, TRIQK, MAL2, PAIP1, PTEN,
MAPK1, ITFG1, LIMCH1, BPNT2, TRIM2, RABEP1, LMBRD2, JMY, LONRF2, MEIS2, LPAR1, PCLO, ANKHD1, ARL15, SHTN1, CPED1, TTC3, GFOD2, STRN, ABCA5, ZNF37BP, SCOC, GFPT1, RIF1, ARPP19,
DIP2B, HIBADH, PTPN11, TWF1, CPNE3, MPC2, NRCAM, ASH1L, ATP9A, NEK3, CDC25C, ENPP2, AFF4, RP11-637O19.3, PREPL, CAMSAP2, CNRIP1, RANBP9, KLHDC10, HLTF, RAD23B, ETF1P1, KIF3A, TADA1, DSP,
VPS13A, SOX6, USP47, YPEL5P2, MUSK, DIP2C, CCSER2, ANK2, CDC42BPA, SYNJ1, ROCK2, VN1R42P, PAPSS2, SNTG2, TANC2, ERV3-1, AKAP11, AC012354.8, STAM2, EFR3A, KIF5B, MICU1, C1QTNF3, SACK1B, PAM,
ZNF664, RAB2A, ST3GAL5, LIN54, CBY1, PM20D2, SNX33, CTC-421K24.1, MED13, LMBR1, A1CF, TCAF1, GDA, KATNAL1, TNPO1P1, CCNT1, HSPA4L, PRKAB2, ELL2, VPS13D, CUL4A, XRRA1, HACD2, PPIP5K1, CLTC,
FAM197Y2, LIN7C, FSD1L, RS1, CTD-2207L17.1, ZDHHC21, OR7E59P, NCKAP1, TNPO1, SERTAD4, DNAJC6, TDRD3, RP11-385J1.3, RP11-478C6.5, DPY19L4, IGFL1P1, RB1, SYDE2, RAPH1, SYT16, PANK3, ZFYVE9, C1GALT1C1, SLC30A10
